endocardium development
Macaca mulatta, Gene Ontology annotations

The process whose specific outcome is the progression of the endocardium over time, from its formation to the mature structure. The endocardium is an anatomical structure comprised of an endothelium and an extracellular matrix that forms the innermost layer of tissue of the heart, and lines the heart chambers.

Identifier: GO:0003157
Parent terms: is a animal gross anatomical part developmental process; part of heart development
Child terms with annotated genes: endocardium morphogenesis (3); endocardial cell differentiation (3)
Aspect: biological process
Evidence codes: IEA electronic annotation

Genes annotated directly (3):
- KDR (kinase insert domain receptor): involved in, IEA
- NOTCH1 (notch receptor 1): involved in, IEA
- RBPJ (recombination signal binding protein for immunoglobulin kappa J region): involved in, IEA

Further genes annotated to more specific terms (3):
- ACVR1 (activin A receptor type 1)
- NRG1 (neuregulin 1)
- PROX1 (prospero homeobox 1)
